increased plasma membrane sphingolipid content
Mus musculus, Mouse Genome Informatics, Mammalian Phenotype annotations of single-gene genotypes

abnormal accumulation of the phospolipids found especially in, but not limited to, the cell membrane of nerve tissue that yield sphingosine, choline, a fatty acid, and phosphoric acid upon hydrolysis

Identifier: MP:0009588
Parent terms: is a abnormal plasma membrane sphingolipid content

Genes whose perturbation gives this phenotype (1):
- Npc1 (NPC intracellular cholesterol transporter 1): Npc1<spm>/Npc1<spm> PMID:6315811
